Gene set: Protein R deficiency
Species: Homo sapiens
Database: Enrichr library Rare Diseases AutoRIF Gene Lists
Set type: genes associated with a disease
Resource: https://amp.pharm.mssm.edu/geneshot/

Genes (103):
ABCA1, ACD, ADAMTS13, ADORA1, ANG, APC, APOB, APOE, APP, ATM, AVP, BAD, BAX, BCL2, BCR, BDNF, C2, C3, CA1, CA2, CA3, CAD, CASP3, CBL, CCL2,
CD14, CD36, CD4, CD40, CETP, CRP, CYP24A1, DBP, DMD, EGF, EGFR, EPO, FAS, FOS, FOXP3, G6PD, GAA, GAL, GAN, GHRH, GLA, GPI, HAMP, HBA1, HEBP1,
HIF1A, HMGB1, HMOX1, HP, ICAM1, IGF1, IGF1R, IGFBP3, IL10, IL17C, IL6, KIT, KY, LDLR, LPL, MMP2, MMP9, MPO, MTHFR, MTOR, MYC, MYD88, NFE2L2, NLRP3, NOS2,
NOS3, PCNA, PCSK9, POMC, PRKN, PRL, PTEN, PTGS2, PTH, REN, RHO, SERPING1, SHBG, SIRT1, SMAD2, SRC, STAT1, STAT3, TF, TG, TGFB1, TLR2, TLR4, TNF, TNFRSF13C,
TTPA, VDR, VWF
